Type v p-atpases (ATPV)
Drosophila melanogaster, FlyBase gene groups

Identifier: FBgg0000717
Parent terms: subgroup of P-type atpase transporters (P-TMT); subgroup of P-type atpases (P-ATPASE)

Members (2):
- anne (anne boleyn)
- CG6230 (uncharacterized protein)
